Chamaesiphon minutus PCC 6605: curated Gene Ontology annotations
Source: UniProt-GOA
Evidence codes: IDA direct assay; IPI physical interaction

identical protein binding (molecular function, GO:0042802)
- Cha6605_3372 (Potassium channel Cha6605_3372): enables, IPI with UniProtKB:K9UJK2 PMID:28723891

potassium channel activity (molecular function, GO:0005267)
- Cha6605_3372: enables, IDA PMID:28723891

potassium ion transmembrane transport (biological process, GO:0071805)
- Cha6605_3372: involved in, IDA PMID:28723891

protein homotetramerization (biological process, GO:0051289)
- Cha6605_3372: involved in, IDA PMID:28723891
